Phenotype: abnormal corneocyte envelope morphology
Species: Mus musculus
Database: Mouse Genome Informatics, Mammalian Phenotype annotations of single-gene genotypes
Description: any structural anomaly of the electron-dense layer of highly transglutaminase cross-linked protein that is deposited on the inner surface of the plasma membrane of corneocytes in the outermost layers of the epidermis; a monomolecular layer of ceramides is covalently attached to the outer surface of the CE to form a hydrophobic lipid envelope that covers each corneocyte and provides continuity with the lipid matrix
Identifier: MP:0009594
Synonyms: abnormal cornified envelope morphology; abnormal subplasmalemmal dense zone
Parent terms: is a abnormal corneocyte morphology
Child terms with annotated genes: enlarged corneocyte envelope (1)

Genes whose perturbation gives this phenotype (10):
- Abca12 (ATP-binding cassette, sub-family A member 12): Abca12<el12>/Abca12<el12> PMID:18802465
- Cyp26b1 (cytochrome P450, family 26, subfamily b, polypeptide 1): Cyp26b1<tm1Hmd>/Cyp26b1<tm1Hmd> PMID:22366455
- Evpl (envoplakin): Evpl<tm1Fmw>/Evpl<tm1Fmw> PMID:11564887
- Grhl3 (grainyhead like transcription factor 3): Grhl3<tm1Jane>/Grhl3<tm1Jane> PMID:26975724
- Krt1 (keratin 1): Krt1<tm1Tmm>/Krt1<tm1Tmm> PMID:23132931
- Sdr9c7 (4short chain dehydrogenase/reductase family 9C, member 7): Sdr9c7<em1Maak>/Sdr9c7<em1Maak> PMID:31671075
- Spink5 (serine peptidase inhibitor, Kazal type 5): Spink5<tm1Drh>/Spink5<tm1Drh> PMID:15590704
- Tmem79 (transmembrane protein 79): Tmem79<ma>/Tmem79<ma> PMID:24084074
- Trpv3 (transient receptor potential cation channel, subfamily V, member 3): Trpv3<tm1.2Clph>/Trpv3<tm1.2Clph> PMID:20403327
- Zfp750 (zinc finger protein 750): Zfp750<tm1b(EUCOMM)Wtsi>/Zfp750<tm1b(EUCOMM)Wtsi> PMID:37115925

Further genes annotated to more specific terms (1):
St14
